Ifosfamide Action Pathway
Mus musculus, PathWhiz, Enrichment Map gene sets

Identifier: PW000249
Note: members projected from human orthologs

Genes (6):
Aldh3a1, Cyp2a5, Cyp2c65, Cyp3a16, Cyp2b10, Aldh1a1
